Organism: Homo sapiens
Source: Harmonizome
Disease-gene interactions from manually curated literature

Cortical Dysplasia-Focal Epilepsy Syndrome: CNTNAP2
Waardenburg Syndrome, Type 2C: WS2C
Brain Stem Neoplasms: CDK4, CDK6, CDKN2A, PPM1D
Cardiomyopathy, Dilated, 1N: TCAP
MYCOBACTERIUM TUBERCULOSIS, SUSCEPTIBILITY TO, 2: MTBS2
Congenital disorder of glycosylation type 2D: B4GALT1
Vertigo, Benign Recurrent, 2: BRV2
Interstitial Pneumonitis, Desquamative, Familial: DIP
MICROCEPHALY, POSTNATAL PROGRESSIVE, WITH SEIZURES AND BRAIN ATROPHY: MED17
NIGHT BLINDNESS, CONGENITAL STATIONARY, TYPE 2A: CACNA1F
2,4-Dienoyl-CoA Reductase Deficiency: DECR1
Myopia 7: MYP7
CONGENITAL DISORDER OF GLYCOSYLATION, TYPE IIi: COG5
  Congenital disorder of glycosylation type IIi (CDG-IIi) is an extremely rare form of CDG syndrome (see this term) characterized clinically in the single reported case to date by moderate mental retardation with slow and inarticulate speech, truncal ataxia, and mild hypotonia. (Orphanet Rare Disease Ontology, Orphanet_263487)
Occipital horn syndrome: ATP7A
  Occipital horn syndrome (OHS) is a mild form of Menkes disease (MD, see this term), a syndrome characterized by progressive neurodegeneration and connective tissue disorders due to a copper transport defect. (Orphanet Rare Disease Ontology, Orphanet_198)
Hypothyroidism, Congenital, Nongoitrous, 3: CHNG3
Exostoses, Multiple, Type III: EXT3
Retinal cone dystrophy 2: GUCY2D
Craniolenticulosutural Dysplasia: SEC23A
Gonadal dysgenesis XX type deafness: HSD17B4
Creatine deficiency, X-linked: SLC6A8
Lipodystrophy, Congenital Generalized, Type 4: CAVIN1
Fetal Weight: CASP3, DYNC1I1, DBNL, CASP2
Cardiomyopathy, Dilated, 1CC: NEXN
Mental Retardation, Autosomal Recessive 3: CC2D1A
Stargardt disease 1: CNGB3, ABCA4
  An age related macular degeneration that is characterized by progressive vision loss usually to the point of legal blindness. (Human Disease Ontology, DOID_0050817)
Schindler Disease, Type I: NAGA
Rhabdoid Tumor Predisposition Syndrome 2: SMARCA4
Sjogren-Larsson Syndrome: ALDH3A2
  OMIM mapping confirmed by DO. [LS]. (Human Disease Ontology, DOID_14501)
Gram-Negative Bacterial Infections: RNASE3, PGD
Long Qt Syndrome 2: KCNH2

Collection: CTD Gene-Disease Associations
